Organism: Homo sapiens
Source: MSigDB 2026.2.Hs, GO cellular component

Members (12):
COL11A1, COL11A2, COL1A1, COL1A2, COL24A1, COL27A1, COL2A1, COL3A1, COL5A1, COL5A2, COL5A3, LUM

Set: GOCC_FIBRILLAR_COLLAGEN_TRIMER
fibrillar collagen trimer
Exact source: GO:0005583
